ZNF416 (zinc finger protein 416)
Homo sapiens, ChEA3 tissue library, fibroblast

Content: genes co-expressed with the factor in samples of this tissue

Co-expressed genes (300):
CMB9-14B22.1 RP11-69I13.1 TAS2R50 RP11-190A12.7 ZNF300P1 RPL9P16 RP11-444B24.2 RP11-18M17.1 RPS20P33 RP1-232L24.2 AC005488.11 CTD-2375G15.1 RP11-680E19.2 RP11-57A24.2 HMGB3P8 AC003005.4 EIF4BP1 RP11-307F22.2 RP11-356O24.1 PTP4A1P3 RP11-613H2.3 RP11-30L15.4 MTCO1P17 GOLGA8VP SLC26A5
ZNF184 H2BC16P RPL29P24 SNRPCP1 CTC-512J12.6 ZNF735 RPL30P5 VSIG8 PABIR1 RP11-316M21.9 RP11-449H3.1 PPP1R21 STARD6 CCDC184 RP11-8L18.3 RP11-139E19.2 RP11-95I19.1 MRPL57P3 UBE2Q2P8 RPL7AP11 AC006077.4 RP11-562I5.2 INVS RP11-313I2.6 RP11-468H14.1
MPC1L RPL7L1P13 MTCO3P8 RP11-463O9.1 PRDX3P4 TPMTP3 MTCO2P17 HSD17B8 RPL23AP58 GOLGA6L6 RP4-800G7.3 FAM86HP RPS6KB1 GTF2IP9 MTND5P26 RP11-849F2.7 RP11-169K17.2 SNRPGP4 ASLP1 OR7E86P C5orf22 RP11-451F20.1 FBXO38 CTD-2542C24.14 AC006014.8
FTOP1 GGN RP11-249L21.2 BLCAP POT1 ZSCAN12 TIMM9P2 RP11-33I11.3 PHB1P8 RP11-565J7.1 RP11-390P2.2 EEF1GP3 CUTC PTP4A2P1 KYNUP1 MTND4LP9 GOLGA2P8 MAPRE1P3 NDP NPRL2 CATSPERQ FKBP4P1 SNRPD2P2 NPM1P26 SHMT1P1
ZNF285BP HNRNPA1P65 AC138623.1 SF3A3 LYPLA1 RP11-367J7.4 P2RX6P PARPBP ZNF701 FAM50B ELOBP4 RP1-101K10.4 CYB5D2 PABPC1P3 SLC25A19 TMTC4 RP11-419N10.5 RP11-87N3.6 MAIP1 CNBP CNN3P1 GLOD4 LRRC42 CNOT7 CBX5P1
RPL7P60 PPP2R3C CARNMT1 FAXC CTD-2301A4.3 ZNF887P PLA2G1B ANKRD54 CPA6 RP11-526D8.7 EXTL2 PSMD10 RPL7AP61 RIOK2 CDC23 PDE4D AC006116.20 CAPN13 RDM1 COA1 RTN4IP1 ZNF826P PIP5K1P2 PAAF1 EIF4A1P1
RNF5 SPDYE2 RPSAP73 TEX56P WDR48 AC024560.3 DNAI1 DTD1 NCAPD2P1 TAF1A MTCO1P27 EIF4E2P2 ORC2 CTA-714B7.4 COQ9 ARL6 CTD-2302E22.1 KIAA1143 WDR41 MFSD11 EAF1 AADAT SYDE2 RP11-252I14.1 RP11-235D19.2
FASTKD3 CD99P1 GLMP METTL3 NPM1P51 BPIFA3 SCAF11 OTULIN ATP5PB WDR25 RP11-411G7.2 TEX10 HMGN2P19 RAE1 STYXL1 ENO1P4 RP11-219A15.1 PDE6D OR7E160P RP11-401N16.2 RP11-144C15.1 CTD-2210A23.1 ZBTB1 RP11-14C10.2 ARMC1
CH507-9B2.4 KDM6A HMGB1P4 AC004920.2 PARL ABCA5 ZNF749 NAA15 GPR39 CH17-39B16.1 AC002310.13 IDH3B PLPP6 CTB-133G6.1 ZSCAN16 GS1-531I17.2 PATE3 FDXACB1 SNRPGP15 ZNF487 AC003989.3 GOT2 GALNT11 HMGB1P19 CARD16
NEPNP AMHR2 TTC33 PCDHGB9P ZNF683 SLC35F4 FDFT1 ZBTB9 CTD-2262B20.1 PRDX2P2 TSNAX TXNP4 ARL5AP2 NCBP2AS2 SSBP1 ANAPC4 PSMD6 NOC3L TAS2R13 PECR RP11-510I6.3 OSGIN2 NLRP14 RP11-666F17.2 RP11-51L5.5
ZCCHC18 RP11-62H7.3 ATG3P1 AC011290.5 AC010547.9 LRRC37A4P ENO3 RP11-466G12.2 RP11-1042B17.2 KCNJ2 RP11-173G21.1 RP11-807C20.2 MRPL3 RP11-248C1.4 AC068134.10 VN1R108P BZW1P1 HYAL3 METTL23 UBE2V1P1 GUSBP8 PTGES2 RPS3AP12 FTH1P26 CYB5R1
KRABD2 AC016549.1 ATP5MC2P3 UQCRC1 KRT73 HIGD1AP16 RP11-640N20.1 ATP5PBP5 RP11-454P7.1 AC012513.4 H2AZP6 CTD-2566J3.2 DCTN6 NUDT16L1 DLG3 WDR75 ZNF695 HFM1 CYP4A22 ACTRT3 RP3-507I15.1 SFT2D3 AAGAB TFPI GPR18
